Organism: Homo sapiens
Source: Harmonizome dataset GeneRIF Biological Term Annotations
Set type: biological term
Association: gene-biological term associations from literature-supported statements describing functions of genes
Measurement: association by literature curation

Genes (15):
AKR1B1, AKR1C3, AKT1, CREB1, HMOX1, MAPK1, MAPK3, MUC5B, PPARG, PTGDR, PTGDR2, PTGDS, PTGS2, RPS6KA1, USF1

Gene list: pgd2
